hepatocyte proliferation
Danio rerio, ZFIN single-gene phenotypes, by affected structure or process

The multiplication or reproduction of hepatocytes, resulting in the expansion of a cell population. Hepatocytes form the main structural component of the liver. They are specialized epithelial cells that are organized into interconnected plates called lobules.

Identifier: GO:0072574
Parent terms: is a epithelial cell proliferation
Aspect: biological process

Genes whose perturbation gives this phenotype (6):
- fgl1b (fibrinogen like 1B): (decreased rate) AB/TU + MO1-fgl1b ZDB-PUB-150607-3
- gfer (growth factor, augmenter of liver regeneration (ERV1 homolog, S. cerevisiae)): (decreased occurrence) WT + MO1-gfer ZDB-PUB-120202-15
- grna (granulin a): (decreased occurrence) zf235Tg + MO5-grna + MO6-grna ZDB-PUB-101027-24
- igf2bp1 (insulin like growth factor 2 mRNA binding protein 1): (decreased process quality) zf3396Tg + MO3-igf2bp1 + MO4-igf2bp1 (AB) ZDB-PUB-200403-248
- mmp23bb (matrix metallopeptidase 23bb): (disrupted) AB + MO1-mmp23bb ZDB-PUB-101115-15; (disrupted) AB + MO2-mmp23bb ZDB-PUB-101115-15
- zfyve9a (zinc finger, FYVE domain containing 9a): (decreased occurrence) s854Tg + MO3-zfyve9a ZDB-PUB-140127-9
